# monocarboxylate:sodium symporter activity

Organism: Gallus gallus
Source: Gene Ontology annotations
Aspect: molecular function
Evidence codes: IEA electronic annotation

Enables the transfer of a solute or solutes from one side of a membrane to the other according to the reaction: monocarboxylate(out) + Na+(out) = monocarboxylate(in) + Na+(in).

Genes annotated directly (1):
- SLC5A8 (solute carrier family 5 member 8): enables, IEA

Further genes annotated to more specific terms (1):
- SLC5A6 (solute carrier family 5 member 6)

Identifier: GO:0140161
Parent terms: is a organic acid:sodium symporter activity; is a monocarboxylic acid transmembrane transporter activity
Child terms with annotated genes: pantothenate:sodium symporter activity (1)
